Organism: Homo sapiens
Source: Probes & Drugs

Targets (4):
- MEN1 (menin 1): biochemical pActivity 6.2
- AMPC: biochemical pActivity 5.9
- KMT2A (lysine methyltransferase 2A): biochemical pActivity 6.2
- POLB (DNA polymerase beta): biochemical pActivity 6.8

Compound: PD228842
